Organism: Dictyostelium discoideum
Source: Gene Ontology annotations
Aspect: biological process
Evidence codes: IBA biological aspect of ancestor; ISS sequence or structural similarity

Genes annotated directly (4):
- DDB_G0282241 (hypothetical protein): involved in, IBA
- DDB_G0287543 (BCAP29/BCAP31 family protein): involved in, IBA
- npl4 (nuclear protein localization 4): involved in, ISS
- DDB_G0282215 (AAA ATPase domain-containing protein): involved in, IBA

GO term: retrograde protein transport, ER to cytosol
The directed movement of unfolded or misfolded proteins from the endoplasmic reticulum to the cytosol through the translocon.
Identifier: GO:0030970
Synonyms: protein dislocation from ER; protein retrotranslocation, ER to cytosol; retrograde protein transport, endoplasmic reticulum to cytosol
Parent terms: is a protein transport; part of ERAD pathway
